Organism: Homo sapiens
Source: ChEA3 tissue library, upper GI
Content: genes co-expressed with the factor in samples of this tissue

Co-expressed genes (300):
RPL9P5, RP11-136C24.1, AC009965.1, RP5-1136G2.1, AP000620.1, SNRPGP8, SPDYE20P, RPL34P21, RPL35P3, IPO7P2, RANP4, KB-1683C8.1, NPIPB7, RPL7AP28, INTS4, MTCYBP12, RP11-433A19.2, RP1-182O16.1, CFAP53P1, RP11-467M13.3, RP11-874G11.1, RP11-463D19.2, RP11-312A15.3, COL6A6, PRR32,
RP11-925D8.1, VCAN, FBN2, RPL7P38, GRAPL, CLEC4D, CFAP77, ARHGAP20, LRP6, KCTD12, ANKRD50, FBN1, PSMC1P5, APOBEC4, RPS18P9, RMDN2, RP5-1052I5.2, TOP2B, FREM2, RPL36AP48, LOXL1, PTCH2, KLHL4, RGS7BP, BANK1,
COL14A1, NID2, RP11-271K11.5, GABRG2, FAT4, PBX1, ASPRV1, EXOC3L1, COL19A1, EFHC2, RIMBP3C, MTND4P13, GAPDHP73, KCND1, ANOS1, LAMA4, TMEM74, DDX17, MTRNR2L6, RP11-380G5.3, FAT3, EEF1B2P2, BRWD1, CCND2, IPCEF1,
USP17L7, DLC1, ADAMTS6, LRRC57, ADGRL2, PANK3, OGN, PDE5A, PHF3, PEG3, PIEZO2, TIA1, RNF216, BLTP1, FGA, DPP10, CIPC, RP11-648L3.1, MSL1, LIFR, VPS13B, GAB1, ASMT, ALB, SGCD,
ZNF726, CYP4F30P, ZNF264, EEF1A1P25, ZSCAN31, DDX6, CEP97, GFRA1, MTRNR2L8, RP11-288H12.3, OFD1P6Y, ZNF354B, SERPIND1, MTRNR2L11, SPTBN4, TAS2R31, TEK, OR7E109P, ATF7IP, CACNB2, TAS2R20, SAMM50P1, MGA, ZNF81, FRAS1,
LBR, NXF1, PTCD3, TAS2R3, APOB, ITIH2, AC017080.1, ATE1, BTAF1, RP11-575G13.2, RP1-37M3.8, THUMPD1, LOX, SERPINC1, THRA, FGG, COL5A2, PLCG2, BCHE, SERPINA6, MYO15B, LRIG3, SBSPON, ARHGAP31, CTB-78O21.1,
TAS2R19, DST, CDON, QSER1, SAMD14, B4GALNT2, TP53INP1, NFAT5, KMT2A, PPIAP22, CRELD2, RELN, COL5A1, ZBTB37, SESN3, SHLD2P2, RP11-444E17.6, APOH, HUNK, CYP3A7, RP11-677M14.6, GLT8D2, C1orf74, KCP, JMJD1C,
APOA2, NID1, SERPINA7, DPY19L3, MAGED2, ARHGAP5, ZNF300, ZEB2, ABCC6P1, SEPTIN7P9, COL3A1, FHL3, RP11-793H13.10, SLCO1B1, SKIL, CTD-2086L14.1, SEMA5A, SYNE1, PKD2, FNDC3A, ZNF148, SERPINA1, AHSG, GTF2IRD2B, ZNF644,
MEST, CSF2, APOBEC2, TPBG, INTS6, NEB, SF3B1, APLP2, USP34, AKAP12, AMBP, CTD-2410N18.1, TMEM220, TBL1XR1, TEX15, DCHS1, KMT2C, TPM4P1, MYO9A, RPL21P1, LIN7A, CDC42BPA, RELL1, FSTL1, SERPINA11,
SKIC3, RC3H1, COL4A1, PRSS12, CACNA1D, KIT, PDGFRB, KIAA0232, TRIM13, RP11-715I4.1, STAB2, CD34, RPS4XP10, COL20A1, TIGD7, DPY19L2P1, BICRAL, KRTAP9-6, ZNF358, SCN7A, APPL2, RP11-388B24.4, GC, TEX47, ZSWIM7,
LAMB1, OGT, ZCCHC24, IFNK, CEP68, NR3C2, BLOC1S6, KLF12, PSMD10P1, RBM5, TTC3, AC006994.1, STAG2, TASOR, TTC14, GUCY1A2, IL11RA, TES, BAZ2B, FGB, COL6A3, COL1A2, SMCHD1, DNAJC10, ZNF771,
MXRA5, TF, SYNE2, MPZ, MTND1P32, LSM12P1, AP004289.2, PCDHGA4, ZFP3, TCF4, AFP, ZNF805, SMG1, MTRNR2L1, RP11-311B14.1, PTPDC1, FEZ2, JUND, BNIP3P17, CHD6, TRPC4, EML4, ST3GAL2, PLOD2, SOX8

Transcription factor: ZNF521 (zinc finger protein 521)
